telencephalon cell migration
Homo sapiens, Harmonizome dataset GO Biological Process Annotations

The orderly movement of a cell from one site to another at least one of which is located in the telencephalon. (Gene Ontology, GO_0022029)

Link: http://amigo.geneontology.org/amigo/term/GO:0022029
Set type: biological process
Association: gene-biological process associations from curated gene annotations
Measurement: association by literature curation

Genes (38):
- NRP1 (neuropilin 1)
- RELN (reelin)
- DISC1 (DISC1 scaffold protein)
- FOXB1 (forkhead box B1)
- POU3F2 (POU class 3 homeobox 2)
- ARX (aristaless related homeobox)
- LRP6 (LDL receptor related protein 6)
- DRD1 (dopamine receptor D1)
- EFHC1 (EF-hand domain containing 1)
- EGFR (epidermal growth factor receptor)
- PSEN1 (presenilin 1)
- LHX6 (LIM homeobox 6)
- FGF13 (fibroblast growth factor 13)
- TNR (tenascin R)
- PEX13 (peroxisomal biogenesis factor 13)
- FBXO45 (F-box protein 45)
- ARL13B (ARF like GTPase 13B)
- POU3F3 (POU class 3 homeobox 3)
- DIXDC1 (DIX domain containing 1)
- MDGA1 (MAM domain containing glycosylphosphatidylinositol anchor 1)
- SRF (serum response factor)
- HTR6 (5-hydroxytryptamine receptor 6)
- OGDH (oxoglutarate dehydrogenase)
- ADGRG1 (adhesion G protein-coupled receptor G1)
- NDEL1 (nudE neurodevelopment protein 1 like 1)
- CNTN2 (contactin 2)
- GLI3 (GLI family zinc finger 3)
- NKX2-1 (NK2 homeobox 1)
- RTN4 (reticulon 4)
- SEMA3A (semaphorin 3A)
- RAC1 (Rac family small GTPase 1)
- DAB1 (DAB adaptor protein 1)
- DRD2 (dopamine receptor D2)
- CXCL12 (C-X-C motif chemokine ligand 12)
- FEZF2 (FEZ family zinc finger 2)
- CX3CR1 (C-X3-C motif chemokine receptor 1)
- LRRK2 (leucine rich repeat kinase 2)
- POFUT3 (protein O-fucosyltransferase 3)
